Organism: Homo sapiens
Source: Enrichr library PhenGenI Association 2021
Set type: genes mapped to variants associated with a trait
Resource: https://www.ncbi.nlm.nih.gov/gap/phegeni

Genes (52):
AGTPBP1, ASB15, CADPS, CCDC190, CHD2, CHI3L2, CHIAP1, COL4A4, CSF1, DYRK1A, FABP12, FAT3, FAT4, HNRNPA1P24, HYAL6P, IGSF10, IMPA1P1, IRX1, LGMNP1, LINC00378, LINC01020, LMOD2, LOC102724651, LRATD2, MAML2,
MIR3169, MIR4431, MIR4470, MIR4675, MRPS35P1, MRPS36P1, NEBL, NFATC2, NFYAP1, NIPA1, NKAIN3, PHLDB2, PLCXD2, PREX2, RFPL4AP5, RGS4, RPL32P9, RPL7AP6, RPS26P34, RPSAP1, SLC10A5P1, SLC8A3, SMOC1, STK33P1, TEKT5,
WASL, ZNF863P

Gene list: Conscience
